Bacterial Shiga toxin 2 subunit B (Bact stxII)
Therapeutic Target Database, clinical trial target

Gene: Bact stxII
Synonyms: Stx2B protein; Stx2B; Stx2 holotoxin subunit B; Stx2 holotoxin B subunit; Shiga-like toxin type II B subunit; Shiga toxin subunit B; Shiga toxin 2v subunit A; Shiga toxin 2B; Shiga toxin 2, subunit B; Shiga toxin 2 B subunit
Function: Shiga toxin, one of the most potent bacterial toxins known. Binds to the cellular receptor, globotriaosylceramide, Gb3, found primarily on endothelial cells.

Drugs by highest clinical status
Phase 3: Shigamabs (modulator)
